Organism: Mus musculus
Source: miEAA, GO Annotations indirect mature

microRNAs (47):
- mmu-miR-466h-5p
- mmu-miR-467g
- mmu-miR-466a-3p
- mmu-miR-466d-3p
- mmu-miR-466i-5p
- mmu-miR-374c-5p
- mmu-miR-410-3p
- mmu-miR-3071-5p
- mmu-miR-3085-3p
- mmu-miR-362-5p
- mmu-miR-329-3p
- mmu-miR-344e-3p
- mmu-miR-340-5p
- mmu-miR-466l-5p
- mmu-miR-511-3p
- mmu-miR-467h
- mmu-miR-466f
- mmu-miR-466d-5p
- mmu-miR-344d-3p
- mmu-miR-3064-5p
- mmu-miR-129-2-3p
- mmu-miR-467e-5p
- mmu-miR-466i-3p
- mmu-miR-677-5p
- mmu-miR-669f-3p
- mmu-miR-466k
- mmu-miR-1896
- mmu-miR-466f-5p
- mmu-miR-362-3p
- mmu-miR-669m-5p
- mmu-miR-297b-3p
- mmu-miR-1198-5p
- mmu-let-7b-5p
- mmu-miR-466p-5p
- mmu-miR-30e-5p
- mmu-miR-1187
- mmu-miR-466m-5p
- mmu-miR-374b-5p
- mmu-miR-467f
- mmu-miR-466a-5p
- mmu-miR-466e-3p
- mmu-miR-466n-5p
- mmu-miR-466j
- mmu-miR-129-1-3p
- mmu-miR-181a-5p
- mmu-miR-466e-5p
- mmu-miR-369-3p

microRNA set: negative regulation of platelet aggregation (GO:0090331)
